Organism: Homo sapiens
Source: DisGeNET, all sources
Class: Disease or Syndrome

Score 0.3 or more (4):
- SDHD (succinate dehydrogenase complex subunit D)
- SDHA (succinate dehydrogenase complex flavoprotein subunit A)
- SDHAF1 (succinate dehydrogenase complex assembly factor 1)
- SDHB (succinate dehydrogenase complex iron sulfur subunit B)

Score below 0.1, mostly text-mined (4):
SARDH SORD SDS HTT

Disease: Mitochondrial Complex II Deficiency
UMLS: C1855008
